# internal peptidyl-lysine acetylation (GO:0018393)

Organism: Rattus norvegicus
Source: miEAA, GO Annotations indirect mature

microRNAs (1):
rno-miR-25-3p
